# ZNF44 (zinc finger protein 44)

Organism: Homo sapiens
Source: ChEA3 tissue library, ovary
Content: genes co-expressed with the factor in samples of this tissue

Co-expressed genes (300):
CCDC30, RPL31P58, CPLANE1, HORMAD1, ZFP30, OR4A14P, SEL1L2, ERMN, CTAGE11P, OR7E117P, TLK1P1, RP11-332O19.2, BAZ2B, AC138517.6, RPL21P32, THAP12P2, FARSBP1, MPHOSPH8, IL33R, RP11-2G17.1, BNIP3P29, ETV3L, RP11-204E4.4, RP3-415N12.1, HIGD1C,
RP11-317B7.2, RPL5P18, RP11-474L11.5, TERF1P1, FAM133CP, POLR3C, MTND1P34, CTAGE16P, RP11-310H4.6, HNRNPDP1, AL121657.4, MTCO3P17, MTND2P40, SETP11, AGGF1P3, AC006328.1, AC012005.2, RP11-42O15.2, AC092106.1, CTA-415G2.2, HNRNPA1P73, RP11-5A11.2, ZNF736P8Y, RP13-93L13.1, NPM1P28,
RP11-1217F2.9, COX6CP8, RP11-382H24.2, RP11-18B3.3, ETF1P1, AC005776.1, AC023128.2, BTBD10P2, RP11-107K17.2, RP11-365O16.5, ZNF285, ZNF849P, DCAF13P3, PPATP1, RP11-102M11.1, SETP22, AC139103.1, PARP15, CDCA3, RP11-359H18.2, RP11-9D8.1, B3GAT2, RPL12P14, CYP3A7-CYP3A51P, CUL4AP1,
IL6STP1, RP11-257I8.1, GPX1P2, MTA3, HNRNPA1P11, KIF5B, RPL31P7, RP11-481A20.10, RP3-405J10.5, HNRNPKP3, CTD-2083E4.5, HNRNPA1P36, ANKRD12, RP11-365D23.4, LSMEM1, AC009963.6, TAS2R19, IKZF3, C9orf152, RAB41, AC105402.2, GMEB1, HNRNPA1P37, RP11-302F12.2, RP11-484D2.3,
NOTCH2NLA, ZNF37A, RPL21P129, NF1P12, IMMP1LP1, RP11-252O18.3, HNRNPCP8, AC126544.4, RPS3AP46, RP11-478B9.3, AC124914.3, CBX3P5, RPL21P127, AC004019.10, PFN1P2, RP11-22B10.3, RP6-24A23.6, RP11-1074O12.1, MTND4P13, KRABD2, RP11-744D14.1, KRTAP4-1, GPR171, RNF144A, SCG3,
OPRD1, HNRNPA1P13, FZD4, OR7E33P, RP11-193I22.2, AC079248.1, DUTP2, UBTFL9, CALM2P4, RPL12P4, UBE2V1P2, ZNF507, GSX2, RP11-616M17.1, CDK20, CNOT6LP1, IKZF2, RPS3AP39, AC007326.9, RP11-531F16.3, RP11-561N12.2, SEPTIN14P12, RPL17P26, RPS10P3, KIAA1143,
NTSR2, FSD2, RHOXF2B, AP000866.1, SETP20, TAS2R63P, RP11-58A17.2, FAM186A, CCDC13, VSX2, SETP3, SHISA9, SLC9A7, RPL5P17, RP5-928E24.4, SLC25A52, HSPA8P11, HSPA8P18, HNRNPA1P12, LGI2, TSNAX-DISC1, SPP2, E2F6P4, SETP5, HNRNPA3P8,
N4BP2, HMGB3P15, CTD-2542C24.14, RPS13P2, LHFPL5, NPHP3, FBXL2, RPL17P20, SLC16A6P1, ZNF682, RP11-446E9.1, RP11-673D15.9, CTC-463N11.1, ZNF85, NPM1P48, PDCL3P4, TRAPPC3L, RP11-47I22.4, RP11-927P21.5, SETP21, RP4-714D9.4, RP11-536C10.3, U91328.2, RMI1, UBE2Q2P6,
NDE1, ANGEL2, LDHBP2, DORIP1, CCDC144BP, RP11-557F20.2, PIGB, SRD5A1, CSNK2A3, SLC9A9, SLC38A6, CASP8AP2, SETP14, AC091493.1, RRN3P1, ARF1P2, CFAP54, ADAP1, CEP44, TBC1D19, USP9YP21, RP11-365H23.1, RPL7P14, RAB39A, DYNLT2,
HNRNPA1P43, RP11-114G11.3, THAP12P3, IGSF5, MTND4LP5, KRT8P9, HAUS6P1, HSP90B3P, MRPS31P5, CASP6, RP11-729L2.2, NDUFB9P2, PPIEL, MED6, RPL12P15, FLT1, ZNF98, DMXL2, SPATA31C1, KCNK2, ICE2, HSPA14, RP11-206F17.2, OTUD3, RP11-56B16.2,
SCAPER, RPS4XP1, ANKRD62P1, RP1-190J20.2, USP46, KIF27, MTND6P4, TYW3, CLCN5, RP11-673D15.8, CNTLN, OCLM, RP11-1217F2.22, PLEKHA4, KDM3A, PNMA5, XKR9, COA1, LDHAL6CP, RPL12P17, RHOXF2, ZNF429, PABIR3, RPL9P25, RP11-382N13.1,
HNRNPA1P15, ZNF782, RP11-39C10.1, JADE2, KCNJ6, HTN1, ZCCHC9, SETSIP, TBC1D12, ZNF699, KRT8P22, RP11-212P7.1, HNRNPA1P52, PIK3CG, STX17, NKAPP1, NEDD4, ZNF763, RP6-22P16.1, TRIM69, RP11-182N22.7, BRCC3, PSMD10P1, POU5F2, EIF2S2P2
